Regulon: HB33 binding targets (part 2 of 3)
Species: Arabidopsis thaliana
Database: Plant Cistrome DAP-seq (O'Malley et al. 2016)
Family: ZFHD
Product: homeobox protein 33
GEO sample: GSM1925743
Assay: DAP-seq on native, methylated leaf genomic DNA
Peaks: 20104
Target rule: peak summit from 1,000 bp upstream to 200 bp downstream of the gene start

Genes with a peak near their start, continued:
AT1G48195, AT4G07965, AT1G50380, AT2G18680, AT2G35637, AT3G18235, EHD2, AT4G32330, SCL13, TBL35, AT1G28304, SCRL4, AT3G56230, AT3G25410, AT5G58620, AT4G20320, AT5G48490, MIR842, AT1G76720, AT4G10410, AT5G62780, AT2G42080, AT2G35910, RS2Z32, ARI15,
AT2G03810, FUS6, ENODL9, AT1G43610, PSK1, AT1G11360, AT4G38401, AT3G62735, ZFP6, AT3G59080, AT1G27690, TES, AT2G35460, AT5G35560, AT3G23840, GH3.17, SRO5, AT3G13580, AT3G21590, UPL5, AT5G61590, AT5G40030, sks18, AT1G25275, AT2G20650,
AT1G53010, AT4G14230, ATL6, AT2G43890, AT2G43780, AT1G12500, SWEET17, ERF73, AT3G10780, SIR, AT5G37530, EMB1467, AT4G15450, AT2G17830, AT3G60340, AGAL2, GLR1.4, PAB7, IRX14, AT5G55855, AT3G50230, AT5G65320, RHA2A, AT3G24790, AT5G13917,
AST91, AT3G58000, AT1G19396, AT3G24255, PRS, AT5G37470, AT4G39720, AT4G30470, AT4G18930, AGP16, AT5G57625, EDA16, ASL15, AT2G45460, SNC1, PUB19, AT4G23760, AT1G26370, AT1G52470, AT3G26855, AT1G52780, AT3G44713, AT1G54070, AT3G30460, AT1G75060,
AT1G17630, AT5G26960, PUM6, CAM3, CYP702A1, AT5G65100, OCT5, AT1G08670, AT1G27070, UNE1, AT5G18610, AT3G58260, XT2, AT5G61660, AT4G35710, AT4G17080, SCRL12, ORP1C, AT4G02300, AT4G29450, AT1G53635, UBC8, PFK1, RIN13, RPA1A,
AT4G01455, AT1G16000, AT1G71200, TCP14, CW14, AT4G04090, AT1G75710, AT2G30190, GSTF3, scpl36, AT3G44080, AT4G16750, AT5G35945, AT1G55805, MDP40, YUC2, SWEET16, AT3G46570, AT2G14760, AT4G26255, PUM4, AT3G51110, AT3G05220, DCP5-L, AT1G31500,
AT4G32030, CRF2, AT4G36268, AT1G24030, DRP3A, AT1G57777, AT3G23750, AT5G16170, AT5G23690, BAM2, AT1G14430, AT3G10300, WTF9, AT2G43150, PMT5, AT1G31940, LARP1b, AT3G44380, AT1G24388, AT3G62940, UBP9, YLS7, AT3G02510, AT3G24180, NDF5,
AT4G32800, AT4G16560, AT1G76910, CBP60G, AT2G28010, AT2G20597, GulLO2, PMEI1, AT4G12050, M17, FAR5, AT5G26720, AT4G33560, AT4G11876, TRB1, AT3G22150, AT2G04495, AT2G26267, HIR1, RALFL22, AT5G03400, AT3G06130, AT1G47278, AT5G49200, MS2,
AT3G01513, AT5G53730, AT1G75800, PDF1A, AT5G01710, AT1G75070, AT1G73130, AT1G33970, AT1G44020, AT3G10595, AT2G15930, GPAT6, AT1G62225, AT2G19240, ENH1, AT3G11290, AT5G16340, AT3G28850, AT4G22320, RPS5A, AIRP1, AT3G53730, AT1G64300, LCR20, AT5G45095,
BXL2, AT3G09960, FKGP, AT2G16575, AT1G67325, FLA5, AT4G31875, AT1G17147, AT5G27340, WPP2, AT1G35320, AT5G17350, LCR63, SGP2, AT2G42760, IQD28, AT1G53040, SC3, RPT6A, RIE1, AT1G78140, AT1G24310, PRORP3, AT1G73920, AT1G09665,
AT5G34829, AT3G45935, LPR1, AT3G24530, AT3G49050, AT5G59670, NAC038, AT5G03980, AT5G42840, GSTF4, AT4G37810, AT1G33670, AT5G44940, AT1G05870, BON2, AT1G68250, AT5G24070, ASA1, AT1G19010, MUM2, AT1G21928, AT3G07890, SHN1, HP6, EXO70A1,
AT1G74800, HLS1, GLTP1, AT5G61997, MK, CID3, AT3G04903, XYL4, AT1G10190, AT2G04031, SPO11-2, AT2G19300, AT5G43150, BCE2, AT3G62220, AT2G14390, AT5G02580, ASP5, NF-YA8, SFC, RABG3d, AT3G50780, GAE2, AT1G54640, AT1G26798,
AT4G39140, THE1, AT2G04070, HTH, SECE1, AT4G21650, AT5G45360, AT5G40410, AT4G33800, ATNTT2, AT3G48180, PIRL6, WRKY40, AT3G29033, AT1G19190, AT3G10439, AT1G56720, DML2, CYCA3;4, AT3G62630, AT1G32470, AT1G16850, AT5G02590, AT1G49960, AT5G22080,
EXO70H3, AT5G37040, MES4, SKIP2, AT1G76170, PIRL1, MC7, AT3G52260, PK3, ATB BETA, UGT85A1, AT1G11270, AT3G09680, NTF2B, ACR5, AT2G25800, AT2G36280, AT5G02890, SWEET7, SKdZeta, AT3G48205, AT4G34380, MYC2, AT1G70581, AT5G48730,
AT4G21926, AT3G27470, AT3G55665, AT2G23910, MSR2, AT5G50801, BRL3, SDH8, SESA4, AAE13, AT1G73560, AT1G71850, AT4G36850, CHIL, AT5G46325, AT5G52552, AT1G04000, AT3G44810, DRM2, AT1G28240, AT1G49460, MYB42, AT5G57035, AT3G29740, AT5G41030,
AT3G45690, APG7, AT3G19070, AT3G25290, NF-YA4, AT3G01890, PYD1, AGP4, AT2G36470, AT1G11060, AT4G06676, AT1G22230, WRI4, LQY1, QWRF2, IDL3, AT4G26483, EXO70C1, AT5G46100, AT5G21950, AT3G29797, AT4G05632, AT3G23320, TBL11, AT1G51250,
PPC4, FHY3, HSP101, AT2G14846, AT5G40190, LEC2, GLL22, AT1G11780, AT1G02060, AT5G22090, AT1G56230, ACR3, RLP44, AT5G46090, NAC080, FTM1, RGP2, AT3G45940, AT5G64341, AT1G65907, AT4G15160, AT1G14710, AT3G59290, IAMT1, AT3G57630,
AT1G27700, ERF8, AT1G33840, CYCD7;1, SHV3, AT5G27710, NIK2, AT1G27170, AT1G32930, AT1G26761, AT5G66050, AT4G20200, AT5G04386, AT3G51090, CYP78A5, AT4G37030, UGE2, AT3G59430, AT3G12850, AT2G20100, AT4G35850, MAKR1, AT3G09990, AT3G05525, AT4G14920,
LUP5, AT5G66940, AT4G08868, AT1G50790, WIP2, AT3G02840, AT1G08170, AT2G40004, MUM4, AT3G47510, ATL4, AT2G25270, AT3G48298, CYP705A5, AT4G15242, PIRL7, DRP4C, AT3G23910, AT2G46170, AT4G01330, AT2G47280, SRF7, CYSB, AT5G25100, ATB' BETA,
BRS1, ATG8G, AT1G76460, AT3G50337, AT5G19485, AT1G70040, AT1G58230, AT1G63520, AT1G13940, MLO14, SPS2, AT5G24170, AT5G50910, CYCD3;2, BAT1, AT2G04920, AT2G43340, LEC1, AT3G29340, mtLPD2, EDA11, AT2G43610, AT2G15610, RLP51, AT3G45638,
AT5G45180, MEE59, SLAH1, AT1G55840, ERF13, AT2G03410, AT4G16680, RD21B, AT5G59360, RIC10, AT1G19394, AT4G30020, GALS3, FBP, EXO70E1, CYB-1, AT5G26830, AT2G01240, AT1G08870, AT3G56600, MAF1, AT1G51035, EXO70E2, AT5G15910, AT5G23390,
AT2G45120, AT3G50120, AL7, AT2G45720, BBX28, AT5G03440, CDC20.2, LCR22, AT3G12915, AT5G54620, AT2G31100, STY2, AT5G19729, AT1G21060, AT3G22800, AT2G27520, PLP9, emb1211, AT5G11660, cPT9, AT4G31020, AT2G04395, BHLH100, AT1G34160, HB21,
AT5G26090, AT1G09812, NF-YB1, SAC51, AT3G27390, AT1G23050, FC1, AT5G64030, AT1G34300, AT3G51930, AT1G04770, AT5G37070, AT1G54500, AT3G52570, AT3G44840, GSL04, AT3G19330, AT3G54040, AT4G16200, HPR3, AT5G19050, SK12, AT2G15770, LCR60, AT4G17690,
ELIP1, AT5G28190, CLPP4, AT5G54100, AT1G64380, AT1G78990, BGAL1, WOX14, RABG3E, ISU2, SPA1, AT1G33090, AT1G61930, AT1G19450, AT4G23780, AT2G19530, AT1G07705, AT3G49000, NRPD2A, PERK8, HPT1, NS1, AT5G62650, AT3G48240, IGPD,
AT5G61670, AT5G14770, TT16, AT1G63960, D-CDES, AT3G51150, AT5G17440, Fes1C, AT1G77765, AT3G53402, ABCG10, AT4G36770, AT3G30845, AT1G10000, AT4G11000, CRLK1, AT1G28590, AT4G10170, AT4G24590, TBL7, AT4G08240, EDA40, AT1G56145, CID7, WNK8,
AT5G65180, POLD4, IGMT1, AT2G41080, BGLU4, ATATH8, AT4G32480, AT2G34480, AT2G34315, BUB3.1, CYCD2;1, AT5G25240, AT4G17860, AT2G14270, AT1G73630, AT4G15730, AT4G17240, GATL7, ABCC11, CNGC17, AT5G51250, AT5G66755, AT1G16020, AT2G34810, AT1G62333,
AT1G08910, AT1G36350, SAMDC, AT5G38760, AT3G46800, EMB3127, AT4G23740, MYB3, AT2G33255, ABI5, AT5G42223, PFN2, LHT1, AT3G24612, AT3G23870, AT3G01202, AT5G41690, MAN7, PUM17, AT1G73470, AT1G06760, SOT7, AT3G47680, AT1G04990, PUB45,
AT4G00390, EDR2, ATA27, EIL3, MEE13, AT2G04860, RPL34, AT1G53710, AT3G49980, RBE, AT5G28560, AT1G12530, RAPTOR1, AT3G44020, AT3G19320, MAPKKK7, AT5G19830, AT3G15380, AT2G42040, TPPB, AT1G11740, Fh5, AT3G49744, AT4G28397, MES16,
AT4G12450, AT3G48940, AGL92, AT1G18270, CYP82G1, AT5G12236, AT5G61290, AT3G12880, AT1G48490, AT4G16444, AT5G54870, AT5G54569, MTM1, AT1G58400, AT2G30820, AT5G54148, AT4G22730, AT3G49210, AT3G27025, RLP5, EMB2083, AT4G31430, AT2G04045, AT5G56040, AT5G05280,
AT5G53620, AT4G08949, AT4G15955, AT1G04330, ATBETAFRUCT4, CPFTSY, AT3G05470, MKK7, AT3G23310, VAMP725, AT3G14220, AT4G21950, AT5G43870, AT1G48180, AT2G25780, AT3G30769, AT1G19000, AT4G18300, TPS14, AT1G73440, FMO, PnsB3, AT1G20691, AT1G22110, PKP-ALPHA,
TRM26, AT4G37660, P5CS2, AT1G66880, AT1G50140, NAC032, AT1G64235, ERF53, LSMT-L, AT5G56850, AT5G17080, BON3, DEG2, MES10, WCRKC1, JAL33, IAA11, BAM7, GUT2, LBD23, AT2G31940, AT3G21620, AT1G80230, GATA15, mtHsc70-1,
VLN5, AT5G17580, AT5G02070, ATHB-15, AT5G44060, AXS2, TIFY8, SPA2, SBP1, CRK37, AT3G21215, AT1G03100, AT3G24513, AGK2, MYB2, PGGT-I, ADH1, AT2G40995, AT3G61610, ABCG23, HUB2, BIP2, AT3G20800, LCR32, SULTR4;2,
PP2-A13, AHL20, AT1G77810, JKD, AT3G16780, AT2G24350, AT3G22421, DOF4.7, MYB64, AT5G67390, AT1G80450, AT3G27180, AT3G06590, ENODL13, AT2G39390, AT2G29830, AT5G31412, CYP96A4, TIP1;3, AT2G24755, AT4G40050, HB17, MIPS1, AT4G05250, RTFL2,
AT2G41810, AT1G01170, HB40, VPS60.2, XGD1, APT1, AT2G24130, AT1G76660, AT4G15165, AT1G63740, PIP3, RRA2, AT2G39790, AT2G37160, CYCP3;2, AT5G53010, MYB117, CLE6, AT2G04480, AT2G18162, AT1G78750, AT2G45750, LBD21, PTR1, AT1G11655,
AT3G27290, AT1G57540, AT3G13340, AT-HSFB2B, ESR1, AT3G16330, BIR1, AT1G26680, AT1G26773, ABCB6, KCO1, AT3G20490, AT3G60560, AT1G50954, AT5G20050, TBL23, BETA-OHASE 1, SWEET12, FBH1, AT3G52990, AT1G08950, AT4G04960, AT3G01324, AT1G08800, ECA3,
ZF3, TRM11, AT3G05170, YUC8, CYP71B25, AT4G28340, AT5G53500, AT2G26600, AT5G02990, LAC2, MYB67, CYP71B21, AFP2, LPP4, MPK2, PUM14, EMB2813, AKR4C11, RHS13, ALF5, AT5G22430, AT1G49740, ATCHX7, AT5G39220, MYB69,
APD1, ACHT5, AT2G15630, CYCA3;3, HSFC1, CYP709B1, AT3G19300, AT1G01320, AT1G34520, AT4G20080, AT5G27850, AT3G58730, AT5G42770, AT3G15220, AT3G59040, AT1G15010, KNAT2, AT5G23920, LBD41, AT4G07675, AT5G35170, MPK7, AT1G05785, CYP71B37, AT3G60420,
NFD2, AT2G32360, AT5G28820, AT3G27520, TSC10A, AT3G24450, AT1G30920, AT3G46490, AT5G26670, AT1G47915, AT5G41605, AT1G51090, AT1G07460, AT5G11930, AT2G03240, PSAE-1, AT4G14930, TLP2, YUC6, AT5G42720, AT4G37880, AT4G01990, AT2G38830, AT5G46600, AGP24,
PAP13, AT2G33845, GDI2, AT5G15070, AT3G59240, AT3G22730, AT1G45207, AT4G18850, AT3G14920, AT1G01990, AT5G01200, AT5G04480, AT4G14730, AT5G39580, AT5G15265, HTA7, AT1G66460, AT2G27229, AT5G47540, AT1G77330, LCR85, AT5G13720, PnsL1, WRKY46, AT1G57620,
AT1G74770, AT2G27180, GSL1, AT3G24850, AT4G05018, AT5G55040, AT4G24290, AT1G32690, AT5G61990, AT1G62030, AT5G62720, HB28, AT3G15250, AT3G51230, AT1G11970, PIP2E, AT2G40580, AT4G18070, AT1G31835, AT1G14686, AT3G01940, AT1G73780, AT2G44140, KCS5, AT5G17850,
AT5G61390, AT3G56880, RPL21C, AT3G46270, AT3G04540, WRKY11, AT5G10750, AT1G09580, AT3G51440, AT4G21902, BLH8, NPC1, AT5G63145, AT4G10160, AT1G22630, AT1G05805, LON3, AT5G60520, AT3G29690, AT2G01023, IDL5, RIN4, AT3G46770, AT1G21722, VIT1,
NEK6, SCA3, HIPP21, NTMC2T4, AT3G13227, VIM3, DFC, CYP94D1, TBL38, AT1G21200, CSLG3, MUR3, AT3G26380, AT2G17760, G6PD5, AT1G76580, HVA22H, AT1G18780, TOC75-IV, ZW18, AT3G49490, AT1G64355, SHH1, SEN2, AT5G16800,
AT4G10200, AT1G76270, SOS5, PDF2, AT4G26660, AT4G25170, GAUT11, AT1G11550, FBL17, AT4G08263, AT4G26790, AT5G12910, AT1G76954, CYP71A20, AT4G36750, WRKY36, VGT1, AT1G09575, AT1G11630, PLT1, SVL1, AT1G14780, HIPP25, AT5G44770, PAO4,
MYB21, AT5G39250, MES3, PPD5, CESA6, AT1G35420, AT1G18470, AT3G04480, BRK1, LCR67, AT1G68080, AT5G13340, AT4G30540, AT2G28040, ATMS1, AT5G14370, AT3G06620, CAT3, AT1G23560, SCPL11, AT5G55055, AT5G02025, AT4G10230, AT2G31800, HAG1,
TOP1ALPHA, SMB, AT4G17585, AT5G49600, AT5G14480, AT4G35987, AT1G43040, GLX2-1, AT2G17442, TTL3, AT1G07795, AT5G54630, AT1G56610, AT4G24110, AT1G26796, SUB1, CVL1, SYP71, MEE27, RLP46, KUP10, CKX7, UMAMIT41, LARP1a, AT5G02170,
AT1G34070, AT1G26380, GAUT14, AT5G03406, AT3G26950, SCN1, AT1G16670, AT1G64385, AT4G31410, NAC001, AT1G60760, AT5G62760, LCV1, LIN2, PLIM2c, AT1G05280, AT1G52910, KT1, ATR2, AT5G35460, AT4G02480, VSR1, AT3G55550, NF-YB2, AT3G07940,
tny, AT1G77280, mMDH2, AT2G25640, EMB2453, CDKB1;2, IDL1, SGS3, TCP8, AT3G20885, AT3G15900, RTFL12, IQD19, AT5G54165, AT5G53380, AT5G12070, LSM3A, AT4G14980, AR192, AT2G27535, AIB, AT1G78070, AT2G45340, AT1G76510, PPDK,
HEMD, AT3G62120, AT1G54380, LBD25, MCT2, AT4G26910, IDD11, AT2G28315, AT4G38870, AT2G38370, NRPE3B, AT5G23400, CDPK9, SRFR1, AT3G10035, AT2G29360, CIP7, APC11, AT4G31480, AT2G08986, OFP1, DUF9, DFD, PHYLLO, AT5G51260,
AT1G02965, TRM19, AT1G33070, AT1G22980, AT1G08210, AT3G52550, CSLD4, AT3G10820, ORP2A, AT3G51390, AT4G26485, AT4G22820, AT3G23760, AT1G78476, AT4G33985, AT5G51490, AT1G02305, WRKY24, LHCA3, LBD32, NHX5, MYB24, BSL3, CHX24, LINC1,
AT5G40660, AT5G14050, AT5G27430, AT5G42690, AT3G32036, AT2G25070, AT2G36295, KLCR2, AT1G52420, AT5G18015, AT5G28660, EMB25, FER, PHOS34, AT1G75280, AT1G70770, MEF22, AT5G61170, AT1G76110, AT5G42765, AT2G41730, VIIIA, AT5G43540, UBC9, BGLU27,
AT2G43800, AT4G31320, AT4G33070, CYCB2;1, AT5G43680, RKL1, LCR72, ZIP6, AT4G13780, TPP2, GDU3, ATCSLB05, AT1G18130, AT3G53360, AT2G26860, XCT, FPA, bHLH093, AT2G02570, CPC, AT3G63233, AT2G17150, AT5G20550, AT3G27050, CRP4,
TRFL1, APS4, AT3G25790, AGD8, CNX1, AT4G05160, AT2G17970, MAD1, AT1G19110, AT4G26390, AT1G68620, SRT1, AT5G51950, AT2G37190, AT3G27420, AT5G64420, UGT76C2, ASIL2, WIN2, AT4G03450, AT3G20640, PE11, CYP724A1, AT5G01860, AT1G20530,
ATS2, AT1G52670, AT3G04854, AT3G32050, AT1G21770, AT3G45245, AT5G01870, scpl5, AT1G02030, AT3G31401, FMO GS-OX4, AT1G73380, AT3G44820, AT2G31440, AT5G47490, AT2G43960, AT2G23360, LCR40, AT3G51135, AT4G35410, AT5G25280, AT5G13890, GolS4, AT4G18860, AT4G08035,
AGL28, AT5G49900, AT2G35585, RTFL16, AT1G54575, MC8, MAP2A, SEC61 BETA, AT4G19580, MKK3, ABF1, AT1G29720, AT1G22470, AT5G20225, AT1G78420, NGA1, AT3G24640, YSL5, AT5G46900, HB-3, AT1G74350, AT2G40110, SDR1, RLK4, PCFS4,
AT1G77655, CYCD1;1, AT3G44590, MLP329, ARF16, ddf2, AT4G23205, RBOHB, SKS2, AT3G25940, AT3G11490, RKD4, AT5G44540, AT4G36980, AT5G58510, AT3G24068, AT1G65210, CYP82C4, MIOX4, AT4G39900, ILR1, YSL3, AT5G55860, AT3G13990, OMR1,
ABCG32, AT4G03740, AT4G23720, AT2G44770, SAMC2, AT5G59410, AT4G12545, AT1G13607, AT1G70050, AT2G34150, AT1G32740, AT3G18952, FT, BGAL3, AATP1, GATL3, AT2G44860, AT1G78520, AT1G29980, CAT6, UGD3, FMA, AT3G07830, AT5G48220, AT4G13860,
ARFD1A, SK3, LCR69, AT4G05140, AT5G67220, AT5G47170, CLE17, AT4G00905, ACS5, AT1G64370, BGLU36, AT5G54375, AT1G22065, AT3G05727, AT5G48560, MYB47, NAC004, AFH14, AT1G70020, AGP22, AT5G19950, PUMP1, AT1G54650, AT3G15670, AT1G79420,
MYB57, AT2G35280, AT3G01930, AT1G78820, AT1G61060, AT1G15060, AT1G68552, AT4G38200, NAT12, AT5G40460, AT1G28007, AT1G15470, AT4G21880, SFR2, FUT4, AT5G52610, AT1G73860, AT3G24542, AT4G25160, AT1G36150, SYP132, ENODL1, AT5G26110, AT4G17790, AT2G28755,
EIN3, AT2G03390, CSDP1, AT4G25030, AT2G34670, AT2G28810, AT2G04063, RLP2, AT1G77815, GSTF10, AT4G33740, AT1G54520, AT2G41710, AT59, ATERDJ2A, AT5G53790, RCI2A, GRF9, MIR824, DDI1, G18F, AT1G05290, MAC3B, SRF3, AT3G61170,
AT3G62570, AT5G15510, AT1G16950, SAL2, AT4G18150, AT3G21460, AT5G55780, PDLP3, UGT71C3, AT1G55830, AT4G17612, AT2G02880, AT3G62400, AT5G66650, MYB6, MS1, AT1G30690, AT1G71810, AT4G14390, LNG1, AT3G17710, AT2G13900, AT2G46560, LSH9, AT1G31790,
AT4G12090, RABA2D, AT1G18390, AT2G22795, AT2G38920, AT1G12015, AT1G02540, NF-YB10, AT1G14600, CLE8, AT5G39230, AT5G17360, SK2, NAC1, ZCF61, AT1G42440, CTF2B, AT4G03811, NRT1.6, AT1G69485, AT5G45790, AT3G18360, AT3G61560, GA3OX2, AT4G19010,
AT1G53760, SEC1B, AT3G26800, CYP71B9, AT1G80325, PIF3, AT1G51540, AT4G05060, AT3G57220, AT1G04030, AT4G02030, BZIP9, AT5G55056, AT5G40620, AT3G25060, AT1G63105, AT3G24040, AT2G46040, AT1G06148, ATPK7, AT5G56390, SCRL24, AT1G22410, AT1G60900, AT3G26510,
EXPA9, AT3G56310, HSD5, AT1G53190, AT3G02320, AT4G11290, AT5G06770, AT3G31430, ATSYTF, AT5G02570, GSTF6, ORP3C, AT5G42320, AT5G20870, AT3G53930, NET1A, TS1, KOM, TBL2, DOT1, AT5G46680, AT1G19835, AT5G24880, EPF1, MIR164b,
AT3G24517, CAND1, AT4G26370, AT5G54480, AT3G09975, MIR835, MAPKKK5, AT1G05340, AT1G10120, RANGAP2, IQD14, PCAP1, AT4G10320, TBL18, LCR28, KAPP, AT3G09510, AT5G35690, AT3G11100, CYP707A3, RPP27, MIR164c, EFS, EXO70H7, AT4G28025,
GLR2.5, AT5G44860, CAX3, AT4G25180, AT4G34690, AT4G14103, PREP2, AT5G12043, AT5G17130, ABCG20, AT2G21300, EIF4E, AT5G48270, BGL2, ZFP4, MAC5B, AT1G32700, IM, TIC55-II, AGL53, AT3G30235, AT4G03940, AT1G64830, AT5G42325, NDPK3,
AT4G26120, AT5G19590, AT4G26380, AT5G55050, QWRF4, CEL5, AT1G75760, AT1G32172, POLA3, AT4G30640, AT3G13480, AT3G41979, AT3G57850, AT1G12590, STI, AT3G31068, bZIP4, SYP52, AFB2, AT1G62790, TRM34, A/N-InvD, AT5G02540, AT1G05562, AT4G16807,
CKX3, AT3G59870, AT1G64910, AT5G28491, AT3G06990, SP1L5, AT5G15570, SCRL6, AT5G52580, AT1G10740, AT4G09630, AT5G48940, AT3G60200, ALMT1, AT2G27950, ING1, CLPB2, AT4G10730, NG1, AT1G24300, LPA1, RPS15AD, AT2G45730, AT1G08580, AT5G08320,
AT2G36540, AT2G47350, AT5G17210, AT1G11925, PSKR1, AT3G10900, AT4G35840, AT2G14700, AT4G03340, AT2G47320, CYP79A2, AT2G25697, AT1G27660, AT3G62422, AT3G09830, AT5G38610, AT5G15120, AT3G20180, AT5G48385, AT3G19310, AGP41, MSI3, AT1G44478, BGLU7, MYB96,
TPS4, ACT1, AT5G59055, AT2G18900, AT1G11640, AT5G13500, AT1G09935, AT3G07270, AT3G26340, AT4G10630, AT2G46308, NUDX1, GBF2, AT5G23240, AT5G42235, AT2G28725, PAL4, AT2G04230, AT3G12900, AT1G33810, AT5G67610, AT4G17440, AT1G74290, SCPL32, AT2G30300,
MYB22, CID4, DWF4, FIS1B, AT1G62305, AT1G68070, AT3G29050, AT1G45403, LEA18, ABIL1, AT5G40590, AT3G15240, LBD10, AT3G49190, ASHH3, AT3G54000, AT4G11770, CDS5, AT2G30600, AREB3, VPS46.1, AT1G29520, AT1G59800, AT1G51330, CYP76C1,
LCR12, AT5G12880, AT2G18600, AT3G15570, PHT3;2, SCRL14, CYP71B29, AT1G29540, EMB1030, ALDH12A1, ATMDAR2, AT5G65920, AT5G44585, TUBG1, CML42, AT2G37150, AT2G36580, Haspin, AT3G05905, AT1G18340, PP2A, AT5G65880, AT2G29180, GGH3, AT3G43120,
AT4G14226, RLP31, AT4G31510, GONST4, AT5G09490, SYCO ARATH, AT3G24840, EMB2763, RAD23B, AT2G22940, AT1G60240, RIP3, AT1G21400, JAZ1, ASP4, AT3G54070, AT5G39960, UVI4, AT1G06250, CESA1, AT1G08760, AT5G36130, AT1G72852, AT2G33710, AT5G62576,
4CL5, ETR2, AT2G35880, AT4G02100, AT1G76940, FUT12, TBL27, UNE14, ASE3, AT1G73950, AT2G33550, AT3G55180, CP1, AT3G61678, AT1G31040, UBC13, AT5G60310, ATL15, AT4G39360, AT5G22050, IIL1, GSTU3, AT3G59830, AT1G27200, UGT84A4,
PHT3;1, ABCC7, CYP86A4, AT5G57120, AT3G58890, BGAL8, AT3G24615, AT1G16858, AT5G55560, AT4G32390, AT2G33390, AT5G53592, GGP1, AT4G17610, IAA10, AT4G27280, emb2734, WRKY61, AT5G18510, AT5G44005, BZR1, AT5G06670, AT2G38905, AT3G28640, ITPK1,
AT5G46220, AT3G61500, UMAMIT32, PAP9, NAC096, AT5G28300, AT4G02340, HB32, AT4G10370, PKT4, BBX19, AT1G55460, IRT2, WRKY18, AT2G37050, AT2G45695, AT1G59570, YUC4, AT5G08660, AT1G31720, AT1G67330, GH9C2, AT3G16160, AT3G02220, AT4G01890,
AT5G05330, MEE47, ERD1, AT1G18700, AT5G63270, TET13, HB-12, UGT72E3, AT5G46550, AT1G71320, AT3G04050, AT2G34820, BETA-OHASE 2, AtPOT1b, AT1G13390, AT4G36032, AT4G18260, AT4G16070, AT3G60320, AT5G52740, AT2G03821, AT2G04540, AT5G06330, TRM17, ASN3,
AT5G11610, AT3G28040, AT2G36110, PEX11D, AT4G04077, ARI16, GONST3, MSRB3, AT1G58265, AGP7, UCH3, AT2G40420, GATA26, AT5G55210, AT5G06730, SR34a, AT5G35540, AT2G40802, AT1G56553, AT1G48080, AT5G67455, GLN1.3, PXN, CKL6, CLE22,
AT4G25770, CYP79B3, AT3G24250, DAD2, AT3G13950, HB26, AT2G36500, AT3G20610, AT1G67430, AT5G25030, AT1G73200, AT1G22060, AT3G01015, ABCA5, AT5G06350, AT5G23535, AT4G10480, AT1G80220, AT2G10537, TPX2, AT4G29700, SQN, AT1G18290, AT4G00651, NdhS,
AT5G11650, AT4G10290, BCB, AT3G56610, AT5G56670, AT1G29240, AT4G08691, AT3G14260, AT5G43745, KIN10, AT1G21327, ATHXK4, AT2G10921, AT3G60770, AT5G39430, AT1G18980, RBX1, AT1G75870, AT4G00290, AT1G22910, AT3G11385, cpHsc70-2, PPT1, AT1G32120, AT5G59450,
GLE1, RRTF1, AT1G77910, HB22, UGT71C4, AT3G54760, BGLU31, NAC073, MLO1, emb2170, AT1G74780, HIT3, AT2G03200, AT1G50720, AT3G56408, AT2G15780, HEMG2, AGL78, AT3G03776, AT4G16695, AT1G05540, DAW1, UMAMIT21, DLAH, AT4G22610,
AT3G59480, AT3G25930, AT1G09245, AT5G38500, AT1G66852, AT1G07920, AT1G59740, AT4G23500, AT3G43890, AT3G44700, AT3G30200, AT5G03330, MYB27, AT1G66430, IRE1A, AT5G25770, AT5G59530, AT5G19750, AT1G08985, AT4G30090, AT4G18670, AT3G28940, NOI, CYP76C7, ckl8,
AT4G38410, IQD11, AT3G13690, AT2G47480, AT5G13310, MYB113, dNK, PTB1, AT3G44430, CSI1, emb1273, AT1G78310, PIP1C, AT3G56900, PFD5, AT3G46370, AT2G36792, AUD1, AT1G19230, AT5G26890, NPH4, RALFL10, AT2G35250, AT5G49610, AT5G09940,
MYB108, AT5G51500, AT5G41490, AT2G26380, AT2G43110, FACT, AT4G36000, QKY, AT1G63640, CYP77B1, AT5G55180, AT5G41350, AT3G45673, ABCG18, AT1G54770, CBL1, SYNC1, AT3G46310, AT4G02690, RHD6, AT2G44940, MAKR3, AT4G02660, AT5G59732, AT4G16220,
AT3G62040, AT5G42170, AT5G35970, AT3G50210, AT3G16432, TET8, BRI1, GTR2, cPT8, AT3G27610, ERF10, AT1G24140, ATM2, AT5G63680, AT1G56030, PSS1, AT5G44010, CLC-A, AT1G24250, EPC1, AT4G23390, AT4G22050, WOX7, TPS10, AT5G09890,
AT1G08040, AT2G46120, AT3G62950, AT5G04390, AT5G46010, CSA1, PUCHI, TPS02, AT1G55525, DES1, AT1G20310, EXPA23, AT1G44050, ARAD2, GPT2, AT1G10530, ARL1, AT3G47010, PPI2, AT1G23980, STP2, AT2G43670, ATL63, AT1G31110, AT5G15670,
DEG12, AT1G32650, AT4G39955, PHT4;5, DEG9, ADF9, XID, AT1G67530, AT1G14590, AT2G32150, AT3G48070, AT5G15950, AT5G60945, AT3G62080, HRS1, GLUR2, AGO1, SnRK1.3, UBC4, AT5G65650, AT4G17765, CYN, AT4G31340, AT5G45350, ORP1D,
AT5G64730, AT1G05930, AT3G29790, AT3G30230, NSL1, AT5G37420, AT5G46160, AT4G10860, AT2G19220, AT5G20820, AT1G77885, AT3G54802, AT5G08415, AT2G17990, AT2G24550, AT5G02640, MGT1, GLN1;5, NAC090, AT3G48410, TADA, AT1G76670, AT3G27831, AT2G27700, NUDT8,
AT2G22530, ZFN2, AT4G24330, AT5G60580, VTC4, RTFL3, AT3G17090, AT2G40390, IPT1, AT2G04235, AT5G44150, AT1G16250, AT4G35165, EB1B, TOPP1, TBL36, MIS12, AT3G10040, AT1G10820, AT2G25482, BAM1, AT1G53265, SULTR1;1, AT5G39471, AT5G25860,
APK2B, AT1G34050, AT1G78150, AT4G22230, UGT84B2, MIR845a, HA4, UMAMIT6, ECHIA, PGR7, MLP168, MLP31, AT1G44180, THO2, AT2G25370, AT4G12830, AT5G08050, HDA6, AT4G29570, AT3G15070, ARLA1C, WIT2, AT5G13350, AT5G12323, AT2G23530,
MYB85, PDE329, AT2G15555, AT2G45820, AT1G45163, MLO7, AT5G15780, SFR6, AT1G76190, NIR1, AT2G26690, AT4G36790, AT3G52470, AT5G15500, PRF5, NAC082, TBL39, AT3G04900, APS1, PRK, AT3G50180, AT1G68850, AT2G05260, AT3G27510, PAR2,
TPS5, AT4G23370, AT4G31805, MYB5, AT5G64850, NTMC2T6.1, NSF, GDAP1, SPP, AT1G14220, AT1G03280, AT5G46870, AT1G07050, AT4G22120, TRP1, BLH6, AT4G06744, AT1G04570, AT5G65820, AT1G12340, AT3G61118, AT3G51750, AT2G47550, PLDGAMMA1, AT1G01180,
PUP17, MDO1, AT3G14185, AT1G67238, AT1G76630, CLE4, MAP70-5, AT5G28420, AT1G78200, RPT2b, PFA-DSP4, AT1G75970, AT5G40270, AT1G65870, UPB1, CSY3, ATG2, AT5G52270, AT5G14700, AFO, QS, PDLP7, AT3G23080, VIM1, AT1G36060
